# Tv1 neuroblast

Organism: Drosophila melanogaster
Source: FlyBase phenotype annotations (phenotypic class, or the anatomical structure affected)

Neuroblast 1 of the ventral tritocerebrum. It displays serial homology to NB3-1 (Urbach et al., 2016). It delaminates in embryonic stage 11 (Urbach et al., 2016).

Genes whose perturbation gives this phenotype (1):
- vnd (ventral nervous system defective): vnd<6> (embryonic stage 11) PMID:17038517

Identifier: FBbt:00006046
Parent terms: is a ventral tritocerebral neuroblast
